lens disease
Homo sapiens, Harmonizome dataset DISEASES Text-mining Gene-Disease Association Evidence Scores

Set type: disease
Association: gene-disease associations from automated text-mining of biomedical literature
Measurement: association by text-mining

Genes (520):
CRYGS, LAMA3, CRYAA, AKR1B1, GJA8, CRYGD, GJA3, CRYGC, CRYBB1, CRYBB2, MIP, BFSP2, CRYAB, CRYGB, CRYBA1, CRYBA4, CRYBB3, GALK1, CRYBA2, BFSP1, PAX6, HSF4, LIM2, GPX1, GPX5,
SORD, GPX4, SOD2, CAT, FTL, CAPN2, FOXE3, PEX19, GSR, HYCC1, PITX3, GALT, NHS, TGFB2, DNAH8, TMEM114, CRYGA, DPT, TGFB1, SUB1, CAST, FTH1, MAF, UST, OCRL,
TDRD7, CHMP4B, MYH9, OPA3, G6PD, ABHD12, SLC16A12, LOXL1, EPHA2, INS, IFITM2, CHMP4A, FN1, ELANE, GJA1, FLNA, GCNT2, NIN, ALB, GSTA4, GSTA1, GSTA3, GSTA2, FGF2, NARF,
DNASE2B, PLAT, NF2, RAI2, SIL1, KLK15, MIR184, CRYZ, VEGFA, DECR1, EBP, TF, MSRA, SIX5, GSS, MMP2, CRYGN, PBK, ATP2B1, GPR161, SRD5A3, GAPDH, SPARC, PISD, CNBP,
MFSD6L, MINAR1, PRB3, DNTT, CYP27A1, IDO1, FGF1, CASP3, SLC7A4, FBN1, MSRB1, DMPK, OPN4, AQP12B, CCDC102A, SLC6A1, NR3C1, HSD17B1, HK1, PART1, HFE, RAB3GAP1, LYZ, WRN, CHCHD4,
CSN1S1, IKBKG, REPS2, AGK, COX19, GSTM1, NUBP2, IL6, TBC1D20, ATP2B2, UNC45B, MMP9, ADAMTSL4, FLVCR2, CAPN3, GHITM, TIMP2, BAX, COL11A1, CCL2, COL4A1, CYP11B1, PTMS, TAS1R1, FYCO1,
CAPN10, TXN, GPX3, PALM2AKAP2, TDRD9, GSTT4, GSTT1, PTCH1, RBBP7, PRIMPOL, DNM2, SMAD2, MGST1, NUBP1, COA8, KYAT1, TNC, NUDT15, AKR1A1, PSIP1, VSX1, SLC4A11, LTBP1, MARK3, MGAM,
KIAA1671, AKR1E2, PKP3, SYAP1, CBARP, ANGPTL7, PEX10, PPT1, TGM1, HSPB1, ALDH18A1, MYOC, NHSL1, DOCK9, CP, TMEM70, CTNS, HSPA4, AXL, FBXO7, COL2A1, SIX6, TBATA, DES, PER1,
SLC23A2, PLPPR4, OTX2, PCNA, RAB3GAP2, EFHD2, PLA2G15, TIMP1, DUSP11, SMAD3, CAPN5, NOVA2, MFAP2, LCT, PRDX6, XPNPEP1, RPL21, NIPSNAP1, PXDN, KYAT3, IL1A, ISL2, TDRD6, HMOX2, ATF6,
ERCC2, MRPL13, ABCA4, MIR1273D, CTXN2, TNF, PTH, ALDH1A1, BCOR, SKIC8, SLC23A1, CDH1, BEST1, STXBP6, AKR7A3, MDH2, ATP2A3, LIF, KRT33A, GSTO2, ZBTB17, MDH1, BOC, CXCL10, CAPN15,
CS, MCAT, IDH3A, RCBTB2, XRCC1, LUM, CDON, AADAT, SYNRG, PLG, ICAM1, DNAJB1, NR2C1, SOX2, HPGDS, OGG1, AGMO, TSPAN12, HSPB3, GALNT16, CAPZB, ACKR1, WFS1, JUN, ANXA5,
GALE, PYCR1, CCT6A, ALG8, CTPS2, FBLN2, ADAM9, ADAMDEC1, PITX2, INPP5A, SLC4A4, GLO1, GFAP, DNAJA4, TENT5D, RNLS, TGFB3, MED13, CCN2, CTRL, MMD, DSCR8, BBS1, MLEC, BMP5,
CTSA, KCTD5, HSPB8, DSE, TET1, ACO2, HAND1, AMD1, MMP1, SPRY2, ENO2, CMC4, FRY, NXNL1, AFM, BUB1B, RBFOX1, SCX, TTR, PRCD, ERCC6, IGF1, GLRX, AKR1B10, ANK2,
COX17, GREM2, LTF, TJP1, MIOX, TDRD1, MGST2, GABRR1, ZFP64, MIA2, ALDOB, ANO10, HMX1, PCMTD1, KEAP1, CCL4, MED4, GNPAT, WIPF2, PROS1, COL4A5, DMBX1, ATF4, POMC, CARD17P,
ADRA1A, RECQL4, CKAP5, VCAN, CTDP1, ITSN2, LAP3, PEX7, PLIN1, SPG21, PRG2, SUOX, CD4, NID1, BAG1, GAN, TYR, CALM3, CALM2, NCK2, SAG, KCNAB1, CALM1, LIG3, ZFP42,
ABCB4, NDP, GEN1, TGFBI, BCL2, DDO, NADK, ETNK1, LALBA, GRPR, CRABP1, DOCK5, NOL3, BMP6, PTPN9, SOX1, FBXO17, DCAF7, DACT1, H6PD, ACE, MMUT, CDH2, KRT3, IL1B,
RPS6KA2, PRAMEF9, BLOC1S6, HLA-C, REST, CAPNS1, CIB2, AIPL1, MIRLET7B, CHRDL2, SRA1, NCOA6, MTHFS, GNAS, LMNA, ALDH1B1, TKT, FGGY, EGR1, CTSH, RAB18, ARHGEF1, DCN, ADGRL3, GGTLC2,
ALDH4A1, COX11, ZNHIT2, SZRD1, RHO, AKT1, MUC5B, ACP3, KRT4, ADH5, TFR2, PPP1R10, EFNA5, CFH, ARNT2, ADRA1D, ADAMTS18, GSN, HSPB6, STAU1, A1CF, CXCL8, HRAS, OAT, PLEKHA7,
PFKM, UFD1, KIR2DL4, SLC25A20, ST7, EPHA4, MYLK, SLC25A6, ATP2B4, LAX1, LOX, B3GLCT, TTC39A, TP53INP1, ACTG1, AQP1, PSMA4, MPIG6B, DHDH, VIT, GFER, CDK11A, STK38, CXCL2, RNF8,
KCNJ12, PDLIM1, SLC7A11, CALD1, APEH, RPTOR, CENPV, SIX4, SEPTIN2, CBS, SIX1, RHOB, PAX2, SRP72, HAGH, THBS1, COL18A1, ANGPTL6, PLD2, NEDD9, LGALS7, TALDO1, MNX1, MS4A2, PPCS,
GSTM3, CTH, HSPA5, LARGE1, DKK3, ADRB2, PPARD, ARL6IP5, PRL, LDHC, HP, HPR, TNFSF13B, SLC6A7, FADD, ADIPOR1, PARP1, HLA-DMA, ANG, TAC1
